abnormal sertoli cell phagocytosis
Mus musculus (genes given as human orthologs), Harmonizome dataset MPO Gene-Phenotype Associations

altered ability of the Sertoli cells to endocytose and degrade the apoptotic spermatogenic cells and residual bodies (shed cytoplasts) during the maturation phase of spermiogenesis; normally, greater than 50 per cent of differentiating spermatogenic cells undergo apoptosis before maturing into spermatozoa, and these cells are selectively and rapidly eliminated through phagocytosis by Sertoli cells (Mammalian Phenotype Ontology, MP_0009851)

Link: http://www.informatics.jax.org/searches/Phat.cgi?id=MP:0009851
Set type: phenotype
Association: gene-phenotype associations from phenotyping studies of knockout mice
Measurement: association by various assays depending on phenotype

Genes (4):
EHD1 ELMO1 KATNB1 MERTK
